GO term: antigen processing and presentation, endogenous lipid antigen via MHC class Ib
Species: Macaca mulatta
Database: Gene Ontology annotations
Description: The process in which an antigen-presenting cell expresses lipid antigen of endogenous origin in association with an MHC class Ib protein complex on its cell surface. Class Ib here refers to non-classical class I molecules, such as those of the CD1 family.
Identifier: GO:0048006
Synonyms: antigen presentation, endogenous lipid antigen; endogenous lipid antigen processing and presentation via MHC class Ib
Parent terms: is a antigen processing and presentation of endogenous antigen; is a antigen processing and presentation of lipid antigen via MHC class Ib
Aspect: biological process
Evidence codes: IBA biological aspect of ancestor; IEA electronic annotation

Genes annotated directly (1):
- CD1D (CD1d molecule): involved in, IBA; IEA

Genes annotated directly: involved in, IBA (4):
- CD1C (CD1c molecule)
- CD1E (CD1e molecule)
- CD1A (CD1a molecule)
- CD1B (CD1b molecule)
